# PRDM13 (PR/SET domain 13)

Organism: Homo sapiens
Source: ChEA3 tissue library, lymphatic
Content: genes co-expressed with the factor in samples of this tissue

Co-expressed genes (300):
GPR84, CFAP144P2, NKG7, CCL3L1, KLRC2, CCL4, CCL3, ALOX5AP, CIAO2AP1, CCL4L2, BGLAP, IVNS1ABP, RP11-345E19.2, SLC34A1, LIMK2, SLAMF7, KLRC1, MCRIP2P2, CH17-8C20.5, PLAAT4, LOC102723475, SDR42E1P5, AC011513.3, GHSR, RAB27A,
YARS1, CCR1, KIR3DL3, TRGV11, CIMIP2B, PGD, CRISPLD1, RP11-355I22.8, DPP4, IL2RB, SLAMF1, GBP2, CCR5, KLRC3, RPS18P1, SRGN, RP11-361F15.5, PRR30, GOLGA8T, IL33R, CCL20, TXNDC8, WARS1, FASLG, RRM2P2,
CYCSP25, GYG1P1, SNX33P1, NDFIP2, FBXO6, CYTIP, LTK, CACNG3, RP11-686D22.3, AC092664.1, AGTRAP, ADGRG3, TRBV6-4, PPIAP27, RP11-702F3.2, CD160, RP5-892F13.2, RP11-23B7.4, ILF2P2, KRT8P24, CSTF2, TRAV1-2, SH2D2A, ASNSP1, GOLGA8IP,
KCNE1, RP3-461F17.2, OXNAD1, NANOGP7, GBP5, MARS1, CTSW, RP11-621H8.1, UBTFL8, TIFA, CISH, RP11-152C15.1, KRTAP12-3, GZMB, FAM166AP1, HAVCR2, SLFN13, TANK, RP11-451F20.1, GALM, GOLGA8R, RP11-438E8.2, CREM, GAPDHP56, GOLGA8N,
MTHFD2, BAK1, GOLGA8Q, PPIAP25, AK2, SAPCD2P4, GZMA, NDUFS5P3, RPL4P1, GPR171, IL31RA, KLRF1, ERI1, RPS26P3, RP11-735A19.2, RP11-667M19.4, CDH20, CTD-2501O3.2, CORO7-PAM16, GYG1, KRT18P46, NCAM1, RNF157, MAP1LC3BP1, IL3,
CD40LG, NCDN, NDUFB10P2, PTGER3, MYCLP2, GS1-388B5.8, RP11-548K12.7, PRF1, RPL19P18, RP11-175I17.6, TRGVA, GZMK, RPL37P1, NT5C3AP1, ARHGEF3, DUX4L52, RP11-674E16.1, STAT4, RP11-537H15.4, MTFP1, RP11-277P12.6, PGDP1, GLRXP3, STYK1, GAB3,
SLC35D1, AC097711.1, IL13, IFNG, ACAA2, RP11-242C24.2, RP4-539M6.18, RP11-1109M24.12, RHEBL1, ENO1P1, RP11-476M19.1, IL18R1, SLFN12, RP11-114F3.2, IDI1, ACTBP14, POM121L10P, IL26, OR2AG2, CXCR6, SESN2, RP3-492P14.2, SFXN1, ITGB2, EBP,
RPLP0P7, UBA52P3, GAGE10, CSF2RB, GPR19, SIGLECL1, CLUHP4, TPI1P4, HNRNPCP4, RP11-72I18.1, TOMM20P2, PVRIG, IL18RAP, IL12RB2, AC006153.3, CD2, APOBEC3G, MYBL1, CHCHD2P3, PLIN2, DUX4L34, HMSD, RPL7P53, TRIM64EP, AGGF1P4,
FKBP1B, RP5-1025A1.2, RP11-286H14.2, IL12RB1, SYNGR3, IRAK2, USP8P1, ENO1, BHLHE40, RP11-405F3.2, CLDND1, LTA, SURF4, PGAM1, HYCC1, RP11-298A10.2, UBE2F-SCLY, CASP4, OSM, ULBP2, B4GALNT3, SLC25A5P4, CCND2, MRPS6, RP4-809F4.1,
RAP1B, RP11-167N4.5, FSD1, RP11-375N9.2, MTND1P5, RP1-145M24.1, RPS2P25, ALAS1, GOLGA8J, MAD2L2, RP1-72A23.3, DNAJA1P6, PTGES3P2, KIF5A, HCST, GLRX, CSTF2T, C2CD4D, EIF3KP1, CAPSL, PSMA1, OR4C14P, GYG1P3, CD69, GPAT3,
STIP1, HOXB5, KIR2DL4, RP4-736I12.1, SPDYE19P, BBS12, B4GALT3, RP11-1099M24.8, HS6ST2, CLEC2B, FREY1, CASP3, FCER1G, OR6C3, RP4-641G12.4, RP11-147B8.4, SIRPD, GS1-304P7.2, TM6SF1, EIF4A2P3, GHITM, TRGV7, LHX1, AC087762.1, ZNF726,
ARHGAP40, CSF1, DYNLT1, ATP8B4, CTD-2587H24.4, TPI1, KARS1, RCHY1, DHCR7, ADGRE5, RP11-546B8.1, HENMT1, RP11-156P1.2, SUPV3L1, COLQ, ARID3B, FAS, SV2A, TIMM8AP1, IGFLR1, RGS6, GDE1, RP11-686D22.7, TAGLN3, RAB33A
